Organism: Homo sapiens
Source: Harmonizome dataset GO Biological Process Annotations 2023
Set type: biological process
Association: gene-biological process associations from curated gene annotations
Measurement: association by literature curation

Genes (8):
- STIM1 (stromal interaction molecule 1)
- STIM2 (stromal interaction molecule 2)
- CRACR2B (calcium release activated channel regulator 2B)
- ORAI2 (ORAI calcium release-activated calcium modulator 2)
- CRACR2A (calcium release activated channel regulator 2A)
- ORAI3 (ORAI calcium release-activated calcium modulator 3)
- MS4A1 (membrane spanning 4-domains A1)
- ORAI1 (ORAI calcium release-activated calcium modulator 1)

Set: store-operated calcium entry
A calcium ion entry mechanism in the plasma membrane activated by the depletion of calcium ion from the internal calcium ion store in the endoplasmic reticulum. (Gene Ontology, GO_0002115)
Link: http://amigo.geneontology.org/amigo/term/GO_0002115
